regulation of actin polymerization or depolymerization
Homo sapiens, Harmonizome dataset GO Biological Process Annotations

Any process that modulates the frequency, rate or extent of the assembly or disassembly of actin filaments by the addition or removal of actin monomers from a filament. (Gene Ontology, GO_0008064)

Link: http://amigo.geneontology.org/amigo/term/GO:0008064
Set type: biological process
Association: gene-biological process associations from curated gene annotations
Measurement: association by literature curation

Genes (122):
ACTR2 ACTR3 ACTR3B ACTR3C ADD1 ADD2 ALOX15 ARF6 ARFGEF1 ARPC1A ARPC1B ARPC2 ARPC3 ARPC5 ARPC5L AVIL BAG4 BAIAP2L1 C15orf62 CAPG CAPZA1 CAPZA2 CAPZA3 CAPZB CARMIL1
CCL11 CCL21 CCL24 CCL26 CCR7 CDC42EP1 CDC42EP2 CDC42EP3 CDC42EP4 CDC42EP5 CFL1 CFL2 CIT CORO1A CSF3 CTTN CXCL12 DLG1 DMTN DSTN EPS8 EVL F2RL1 FER FHOD3
FMN1 GRB2 GSN HAX1 HCK ICAM1 IQGAP2 JMY KANK1 KIRREL1 LATS1 LIMA1 LMOD1 LMOD2 LMOD3 MAP3K1 MLST8 MTOR MYADM NCK1 NCK2 NCKAP1L NPHS1 PAK3 PDXP
PFN1 PFN2 PLEK PLEKHH2 PREX1 PRKCD PRKCE PTK2B PYCARD RAC1 RASA1 RDX RICTOR SCIN SEMA5A SH3BGRL3 SHROOM2 SLIT2 SPECC1L SPIRE1 SPIRE2 SPTA1 SPTAN1 SPTB SPTBN1
SPTBN2 SPTBN4 SPTBN5 SSH1 SSH2 SSH3 TENM1 TMOD1 TMOD2 TMOD3 TMOD4 TMSB10 TMSB4X TMSB4Y TRIM27 TRIOBP TWF1 TWF2 VASP VIL1 VILL WASHC1
